Organism: Homo sapiens
Source: Gene Ontology annotations
Aspect: biological process
Evidence codes: IEA electronic annotation; ISS sequence or structural similarity

Genes annotated directly (2):
- CNTNAP4 (contactin associated protein family member 4): involved in, ISS; IEA
- CHRNB2 (cholinergic receptor nicotinic beta 2 subunit): involved in, ISS

Further genes annotated to more specific terms (7):
PMCHL2, FLOT1, PMCH, KCNQ4, ARRB2, SLC6A4, PMCHL1

GO term: regulation of synaptic transmission, dopaminergic
Any process that modulates the frequency, rate or extent of dopaminergic synaptic transmission, the process of communication from a neuron to another neuron across a synapse using the neurotransmitter dopamine.
Identifier: GO:0032225
Parent terms: is a modulation of chemical synaptic transmission
Regulates: regulates synaptic transmission, dopaminergic
Child terms with annotated genes: positive regulation of synaptic transmission, dopaminergic (2); negative regulation of synaptic transmission, dopaminergic (5)
